# N-acetylglucosamine-6-phosphate deacetylase activity

Organism: Rattus norvegicus
Source: Gene Ontology annotations
Aspect: molecular function
Evidence codes: IBA biological aspect of ancestor; IEA electronic annotation; ISO sequence orthology; ISS sequence or structural similarity

Catalysis of the reaction: H2O + N-acetyl-D-glucosamine 6-phosphate = acetate + D-glucosamine 6-phosphate.

Genes annotated directly (1):
- Amdhd2 (amidohydrolase domain containing 2): enables, IEA; ISS; IBA; ISO

Identifier: GO:0008448
Parent terms: is a hydrolase activity, acting on carbon-nitrogen (but not peptide) bonds, in linear amides; is a deacetylase activity
